Organism: Caenorhabditis elegans
Source: Alliance of Genome Resources disease annotations
Evidence codes: IEA electronic annotation

Associated genes (1):
- fan-1 (Fanconi-associated nuclease;Fanconi-associated nuclease 1 homolog): implicated via orthology, IEA based on FAN1 (Hsa), Fan1 (Mmu)

Disease: karyomegalic interstitial nephritis
An interstitial nephritis characterized by nephritis, interstitial fibrosis, and enlarged and atypical tubular epithelial cell nuclei that has material basis in homozygous or compound heterozygous mutation in the FAN1 gene on chromosome 15q13.3.
Identifier: DOID:0060911
Synonyms: FAN1-RELATED CONDITION; KIN; KMIN
Parent terms: is a autosomal recessive disease; is a interstitial nephritis
